exoribonuclease activity producing 5'-phosphomonoesters
Homo sapiens, miEAA, miRPathDB GO Molecular function mature

microRNAs (2):
hsa-miR-1307-3p hsa-miR-3146
